Gene list: BT474
Species: Homo sapiens
Database: Enrichr library ARCHS4 Cell-lines
Set type: genes most highly and specifically expressed in a cell line or tissue across uniformly processed public RNA-seq samples
Resource: http://amp.pharm.mssm.edu/archs4

Genes (2395):
POLR2MP1 PTRH2 CCDC57 IFT140 KRT18P66 UBQLN4P1 VIT FBP1 ENTREP2 GUSBP5 LAPTM4BP1 AMTN EVPL GHR TAS2R5 GPR143 ATP8B1 PGLYRP2 TRPM4 DND1P1 NODAL CYP2B7P HLA-DRB6 SOD3 MYL12BP2
HERC2P11 IPO8P1 PPP1R14D RPL23P4 HMX1 ABCA4 ELMO3 UQCC1 TJP3 MYB CORO1B HSPA9P1 RAB15 ZNF296 KRT8P32 PHB1P7 RPL7P26 MUC6 ASIC3 OCEL1 ZNF217 CPNE3 DUSP4 LRATD2 PSG1
CRIP1 PCDHB6 ARHGAP8 GRAMD1C DEGS2 TBC1D10C CYP4F27P SPDYE8 SLC34A3 AMZ1 STRC NHSL3 CELSR3 CLN3 AP5Z1 RGS11 MFAP1P1 GRIFIN RHBDL3 NPY1R PSMC1P7 SHROOM3 RCHY1 TENM2 SCGB1D2
IL1RAPL2 ZNF610 HOXC11 P2RY10 THAP8 UGT2B17 BPIFA2 STON1 NECAB2 IRX5 NHLRC1 MED15P1 KCTD1 MROH6 SHISA2 CCL3P1 RAC1P4 SEMA3E THRA FSCN2 NACA3P PABPN1L TBC1D3P5 PHB1P3 ELF5
KRT18P67 GPER1 TSPAN12 SLC39A11 SLC27A3 RPL35P1 GOLGA8B TMEM176A TOX3 FTLP14 MRPL49 HEY2 MYCN KRT8P20 ANK3 YY2 KLF8 FTH1P7 PSME2P2 FTMT TIGD3 OLFM5P VN1R51P VPS51 MSX2
SUSD4 FAM47E ATP5F1EP2 ATP5F1AP2 ATP12A UAP1L1 BRINP1 TBX3 CRACDL SKA2 CD5 PRRG2 ENDOU GRAMD2A DSTN RGS9BP CHCHD2P6 CD164 SETP3 RPL19P13 ZNF512B TPMTP1 GAPDHP74 ANO5 BGLAP
ARHGAP32 BTC EIF3LP1 EVPLL CYP2A6 SLC5A8 ADGRL1 STX19 MARVELD3 GZMM STARD13 SELENOP PTGES3P1 ABAT TUBGCP5 NKPD1 ZSCAN1 HPGD KRT18P52 ARHGEF38 XYLT2 DYNLRB2 RBBP8NL DHRSX ZNF625-ZNF20
CATSPERT BTG2 ACSM5P1 KLHDC7A ARSH BAK1P1 GID8 CCDC166 FAM86HP CCDC85A SLC35D4 YWHAZP3 UPK1A NPR3 SDHAP3 KRTAP5-9 ABCC5 TGFB3 RASEF SMG8 TBX2 RSL24D1P6 ENTPD1 NPEPPS ACSS1
RAPGEFL1 KIF1A ABCC12 SPEF1 TPD52L1 GALNT6 KLRG2 SNRPFP1 ASCL2 SPCS2P1 LRIT3 UBBP1 LGI2 RHOU CDK7P1 NAAA FBXL20 LRRN2 MGP IRGM CCDC150P1 TH CLDN4 POU2F3 TNC
RNF224 TGFBR1 FAR2P3 ZG16 PABPC1P10 PARP1P1 KRT8P10 MRGPRD PTP4A1P1 GARIN1A PPL CCDC87 TSKU PSMB3 KRT18P16 SERINC2 PDCL3P4 OTOR GGT1 PPIAL4F THSD7B RPS3AP40 GAPDHP76 KRT8P48 PSMC1P10
DYNLRB1 LRTM2 GPR137B RHOB MYL6P2 ZNF833P CHST8 TNFSF15 DNAI1 TTBK1 IQCE KDF1 ASPSCR1 MTCO1P45 RPL12P41 SPINT1 HENMT1 TRAPPC9 ANKRD40 CPSF1P1 PAIP1P1 CAMSAP3 C1QTNF9 CTNND1 CEACAMP5
KRT18P22 TMED2 SIGLEC1 PRR15L STARD3 OR10AB1P AQP2 PPP1R14BP3 MTCO2P12 SPINK8 MUCL1 TBC1D3JP ZNF541 PRSS37 ADAM1A MED24 PPIAP3 URM1 FOXI1 PPP1R2P6 KRT18P49 GGTLC1 PCP4 KRT8P19 NPIPB6
RBM18 UBQLNL NTSR2 PTK6 EHMT1 TSPOAP1 FEM1AP1 KRT18P35 EN2 KRT2 TIAM1 CLDN8 ELFN2 ZNF750 EGLN2 RNF152 INPP5J KRT8P1 NAP1L1P1 CFL1P5 VN1R5 KIAA1671 UNC93B3 CFL1P2 BTF3P5
FANCD2P2 KLHDC9 PADI2 RPL9P31 MTMR4 TFF1 HERC2P9 ARL4AP2 ALG1L8P NPIPB9 CUEDC1 TRIM37 CYP4Z1 TSSK6 CRACD TFAMP1 THPO RPL7P23 SAXO4 ATP5MC1 UMODL1 THAP12P7 RPL34P22 RAC1 GCSHP3
C1QA SUMO1P3 CHKB-CPT1B ALDH3B1 RHOD ZNF603P GOLGA6L2 OR7E47P VPS35P1 CAPN1 KRT18P42 OR2A13P AMY2B KRT8P23 SYTL2 POU5F1P6 ABHD11 NBPF25P ZNF433 MUC5AC TNRC18P2 CD82 SLC66A3 AGXT2 FOXO3
PHOSPHO1 ZNF528 CDHR3 SGK3 KRTAP5-2 VPS41 PCLO ST3GAL5 MUC20P1 ASNSP3 TRIQK ENTPD2 RPL19P18 KRT18P25 ASPDH GRIP1 SAMD12 LFNG RBM47 CT62 EIF4A1P4 CPAMD8 CYP4B1 ITPKB RARRES2P4
PDIA2 EIF3LP3 CAMP TNFSF10 LITAF DIRC3 KLHL38 TMEM45B CDH1 MATN2 SYNDIG1 MRPL27 PLAAT2 ATP5F1AP3 PDCD6 KRT18P23 PPIAP22 TLR5 ZNF491 SLFN5 BMF CRACR2B SH3GLB2 ROCK1P1 PDZPH1P
TEX14 ARFGEF2 GATA4 KRT72 DENND1C ZFP3 FAM177A1 RAI2 RNF208 RPL22P22 TSSK2 ARSD TMEM123 KRT8P40 FBP2 STRCP1 ATP2A3 MESP1 KLF2P1 MGLL POU4F3 HSD11B2 CPO UBL3 AGGF1P1
TFF2 TSC1 RPL12P18 RNF19A C2CD4D FTH1P11 CYCSP45 F8A3 LTB4R2 PPP1R13L ZFP28 MT-CYB ACACA STAU1 HNRNPH1P1 PURB SYNGR1 NPM1P25 PROP1 CACNB3 VDR ACOT4 TMEM87B SUSD3 PAX2
ABCC3 TECTA SACK1E CACFD1 HSD17B3 SVIL2P TAFA5 SNX19P3 MREG PLAAT3 RPL23P11 POLR3GP2 TG AGR3 PABPC3 SLC25A48 PHB1P18 HOOK2 LRRIQ4 MAPK8IP2 RPL32P33 TRIL PLEKHS1 SMIM22 MTND1P15
ARHGEF9 WNT11 PCDH20 HOXD9 LCT ADHFE1 OR2A9P PDZRN3 RRH RPS9P1 PCDH1 CD27 TAS2R6P SMG5 TP53INP1 GOLGA2 SFTPA1 FSTL4 PHB1P21 MTND4LP30 LDHD PLGLB2 PHB1P19 PGAP3 RGL2
SPDYE19P RAB6C-AS1 KRT18P27 KRT8P14 RPL5P24 PPP1R3F TGM3 ERGIC1 ZCWPW1 KCNF1 LMF1 CTBP2P8 SPSB4 GOLGB1 ATP6V0A4 NOXA1 ALG1L7P RNF223 NANOGP7 FOXP2 ADAM20P1 GARIN1B NAP1L3 GOT2P2 GLYATL3
KIAA0040 CDC50B B4GALNT2 RPL7AP58 MTND4P35 RGPD1 USP41P ATP8A2 CCNI SLC25A16 SPACA4 SLC43A2 EFNA1 FEZF1 CDS1 CAPN14 SEPTIN12 GPR83 CMAHP WNT3A SACK1H MACC1 GTF2IP13 NEBL PLA2G5
IRF8 N4BP3 ARPC3P1 FAR2P1 SLC7A13 YPEL2 STBD1 LDLRAD4 KRT8P44 HNRNPA1P60 RPL23 TMEM252 PARP4P2 BAMBI NLGN3 MAGED2 ZNF443 TMEM191B MTND5P1 BMS1P3 HLA-DQA2 MYL12AP1 HIGD1AP10 ERBB4 KLK12
GDF5-AS1 FAM209B MTND4P12 MARK2P9 GABRR2 SH3YL1 LRRC75B MTCO3P43 GOLGA6A ITPK1 RPL30P4 RTEL1P1 PSMC1P4 CCDC191 CNTN3 KRT83 CES5AP1 ARHGAP39 GATA3 UQCRFS1P1 OVOL2 ZNF861P GRHL1 GRHL3 MIEN1
MUC5B SLC2A3P2 NAPRT MMP17 P2RY2 CACNG5 KRT89P LIPM ARRDC1 ZNF815P TSPAN15 ZDHHC1 F11R C1QTNF9B CACNB1 PKMP3 DOP1B AGXT SCNN1B CDC42BPG SLC24A3 ADAMTS13 TLE1P1 GTF2A1L PPP1R37
CABLES1 SLC44A2 MSTN TXNRD3 MEGF9 EBF4 KRT18P29 DLL1 KDM2A FAM78B HRH3 CBR3 PTGER4 KIF26A MGAT5B AGGF1P2 SCARB2 CREB3L1 GADD45G SUMO2P17 ANO1 RAB4B-EGLN2 FFAR2 TRIM34 KRT19
SLC38A1 NTN5 SLC40A1 LYPD6 LINGO4 TOM1L2 MYLIP IL17REL PLEKHA7 CMTM8 GOLGA6L4 NT5CP1 TSNARE1 OTOGL FAM184B POTED ADCY1 FIBCD1 SECTM1 UBL4B CHMP4C SPCS2P4 PSMC1P11 PSD4 SSH3
MTND2P24 KRT18P1 KRT8P5 SPATA20 RNF112 CA10 ARHGEF34P SLC25A5P1 MROH5 TBC1D3B DOK7 FAM110C SCGB2A2 STAC2 ICA1 CCNP KRT19P3 GOLGA8S FBRSL1 THAP12P2 COLQ PSG10P HID1 TBC1D3P1 GPR68
HNRNPKP2 KDM7A HNRNPKP1 TPTE2P5 NPIPB7 ARL2-SNX15 MVB12B OR11H7 OTUD7A AMZ2P1 MTURN SLC6A13 GUCY1A2 ZNF786 SMPDL3B KCNJ13 HMGA1P7 CSTF1 KRT8P8 FAM110A SALL4P6 AHNAK HOXC10 ITIH6 RPL12P19
FBXO32 SLC26A7 SCNN1A ARFGEF1 LRRC59 MISP SCNN1G PSMC1P9 ULK1 KAT7 TRPC4AP ANXA9 SLC6A21P EDN2 PAK6 TTLL1 CFAP61 PSMB3P2 LYPD2 IER5L RAB1B VEZF1P1 RNF144B AHCYP2 CYP2A13
ARHGEF3 AFG3L2P1 BRINP2 CCL17 KRT18P39 PCDHA3 PROM2 CKMT1B MTCO2P22 ZMYND12 TPTE2P3 HCAR2 ILDR1 CACNG1 TRIB3 CA12 CCR5 SMPDL3A RABEP2 MTRNR2L3 YWHAZP6 LDLRAD1 ARHGEF5 UBC COL17A1
MRPS21P9 NUDT19P5 RPL23P10 EPHA4 CEACAM7 MEN1 ARFIP2 CYP4X1 ZNF652 LRRC37A11P ZNF552 MFSD2A MTND5P12 MMEL1 NDUFAF6 SCGB2A1 PIK3IP1 ZNF862 MTCO1P22 OVOL1 KRT18P28 CMYA5 PGM2L1 RPL35P8 LYZL4
CFAP53 GSPT1 OTP GDF1 GAPDHP37 PMS2P7 LRRC26 NCOA3 KRT18P17 MORF4 ALDH3B2 TRAK2 ZBTB43 DUSP8P1 ACTG1P1 DCLK2 WBP2NL RPL19P20 ZNF878 TMEM134 ALDH1A1 PREX1 PEDS1-UBE2V1 TCN1 NFE2L3P1
FANK1 RBM22P3 ZNF425 XPOTP1 RFX1 DPP3P2 RABGAP1 BTBD10P1 LRSAM1 APOBR CRAT CYP4F35P PDLIM3 GAL3ST2 HNRNPA1P26 FAR2P4 DHRS2 AIF1L RNF148 RPL7P1 TUFT1 BMS1P9 BDKRB2 HSPA8P15 SLC26A1
FAM209A ERP27 MROH1 TSPAN1 UNC93B5 TMC5 PATZ1 RPL8P2 MTCO3P13 MYO5B PYROXD2 ICOSLG EDEM2 SNRPEP2 RPSAP11 BCAS1 CEACAM5 SRGAP3 LMX1A RPL7P28 CATSPER3 ESRRG KRT8P13 RPGRIP1 FAR2P2
MYADML2 SOCS5P2 MTCO1P18 OR7E22P TP53AIP1 TRIM29 VPS4B PIGO SNX31 KRTAP5-7 FTCDNL1 WIPI2 TRUB2 LY6E ACTG1P2 CDC42EP5 CTAGE15 CERCAM RPL12P17 UBE2NL RAB1C GRM4 FITM2 MTND4LP5 TMEM63A
RPL12P42 ZP1 PPIAL4E CXXC5 SULT2B1 DPRXP4 ZNF669 SEMA5A FAIM2 PABPC1P2 FA2H SKP1P1 HS6ST3 DOK5 CES4A B3GALT4 TCHH TRPV6 TRGC2 NEDD8-MDP1 SVOPL USO1 MACIR ZC3H11B CYP2E1
CLDN3 NAP1L2 LCN12 LRRC31 DNAH10 GSN CXADRP3 SPOP NXPH1 IRX4 G3BP2 MTHFD1P1 ZMAT1 PGAM1P3 FNDC11 TTPAL XBP1 SLC6A14 RNF133 DNAJA4 THAP12P8 ABCC2 MKRN2OS CICP9 C1QTNF4
ZSCAN18 RPL17P20 SFTPD FAM168A TWIST1 BCL2L11 CST4 KRT8P17 ZBTB7C KRT8P24 TRPC6 TSTD1 AUTS2 KIF16B ADRA2A TMEM205 AKR1B10P2 DEPTOR HNRNPA1P20 GABRA5 ADRA2C CMTM4 ZC2HC1A BIK NLRP2
MAPK13 PLA2G4F STX16 RYR3 SLAMF9 NMD3P1 ZBTB6 HOXC6 EPN3 ABTB1 MTCO1P53 KLHL35 SCYL3 PARM1 SYCE2 FAM13C HSFX2 TBPL2 GYG1P1 VAPB VAV3 MAP6D1 GIPC1 ALDH2 VAX2
KRTAP21-1 CRIPAK NXF5 TPSP2 ERBB2 H3P44 PGK1P2 RAB27B SRSF9P1 TOB1 TSPEAR PCSK1N PTGES KRT18P18 GSS ZNF185 TRIM31 RPL36AP15 RPL7AP26 TMPRSS13 BATF PLGLA KRT18P8 KRT24 GCGR
HPX SH3GL1P3 EHF EIF4A1P2 KRT8P9 HSPB1 ABHD17C NUTM2A CAMK2B DISP3 DCAF11 GOLGA6B SLC7A8 HSPB1P2 RPS27P15 RPL7L1P1 KRT18P40 MRPL45 DSCAM GSDMB AZIN1 CNNM4 SLC9A8 PSMC1P3 THEM6
LRRC14B RPL12P38 NSUN7 PFDN4 AMIGO1 TRIM75 FAM47E-STBD1 KRT8P49 PSCA SPRR3 MRPL40P1 DUSP8P5 SOX13 FRMPD3 BASP1 CALHM2 ATP8A2P1 PPIAP9 ANOS1 PRUNE2 CAPN9 SLC52A3 EEF1A1P2 KRT8P47 SLC6A17
C1orf116 SUN1 ZNF625 RIMS2 OR9N1P SLC35B1 ARHGEF17 KMO INHBB ATP8A1 TBC1D3E TMEM125 GOLGA7B MS4A7 DLX3 AGAP10P RGS7 LARGE1 EIF4EP2 SYBU PLEKHF2 CDYL2 RIMS4 TFF3 CICP18
GPR160 TREML1 SLC35A3 RAB2A PHB1P10 CDNF LRFN2 EFCC1 TBATA CTAGE6 TAPBPL HSPB1P1 OR1H1P PLEKHN1 ATP13A5 HOXB7 PTMAP5 CARMIL3 HCAR3 PCOTH TPBG MED15P8 CYP4F62P WFDC5 DENND11
MUC20 COL12A1 CPHL1P TNFRSF18 LASP1NB YWHAB UBE2D4 PRDM16 GGT6 RAB22A TMEM184A MYLKP1 OR7E117P JUP GNA14 GPR6 SPDEF C1QTNF3-AMACR ZNF287 KRT8P45 GPS2P1 CX3CR1 NUDCD3 GYG1P3 MKRN1
SNX29 AGTR2 CYP4F8 RPL7P39 OR13E1P GAPDHP32 UNC93B2 CCT8L1P PPIAP23 PRXL2A YPEL1 RTN4RL1 NFASC MTCO1P2 PHB1 ITPKC ARHGEF37 CTBP2P7 PZP2P CTSO PPIAP19 RNF114 AIFM3 PTPN6 LIPH
FUT9 ENTPD8 KRT8P37 ZNF137P AKAP8 MYH7B FDX1P1 TMEM191A FAM174B LRRC3C CYP1A1 TRPT1 CYP4F23P LYPD3 TADA2A FCGBP UBE2QL1 CPT1A GCNT7 ALS2CL TMEM63C SETX NRK KMT5AP1 ENO1P4
COL28A1 NFYAP1 KRTAP5-10 NDUFB8P2 RPS3P7 DEFB132 EPHB3 TMEM61 VPS37C MAP6 KRT18P3 SERTAD4 SNN LY6G6C PPIAP27 MTCO1P14 GP5 MTND6P4 RPL6P21 MPP7 SOX11 TMEM105 ZHX2 ATF4P4 WHRN
PRDM6 PLA2G2A FBXL8 MTND5P18 ESRP1 MTND2P40 PDK2 RPS7P14 C1QTNF6 KRT18P34 TSPAN13 KIAA1549 SLC12A7 OCM TESMIN TBC1D27P PDCD4 ANKRD30B ZMIZ2 C2CD4A ARHGAP42P1 MOCS3 ZDHHC23 VN1R17P HNRNPA1P64
TM4SF18 RAB6A GFRA2 PATJ BDP1P LRRN1 TMEM121B SDAD1 RPS3AP15 ADORA1 ARSJ PLEKHD1 BMP3 EIF6 WFDC12 RBM11 LRATD1 SCX CXCL17 IRF6 CNN2P1 SETP4 NR0B2 KRT19P2 RTF2
KRT8P11 GPX1P2 TMEM265 TAS1R3 SFTPA2 CBLN1 NIPSNAP2 IQCN LIME1 CISD3 MAVS ELAPOR1 CCR1 ZNF849P FAM3B LANCL2 DSP GJD3 BNIP3P1 GTF2IRD2 AVL9 HNRNPA1P44 MTCO2P27 RPL7AP33 ADGRF4
RPS2P2 RASAL3 MICAL2 ANKK1 PKIB ZNF10 GARIN5A ERP29P1 MTATP6P27 VSIG2 BFSP2 SETP2 TAOK3 RAE1 GRK1 CC2D1A VCP SDR16C5 COL5A2 TBC1D30 HNRNPKP3 MSX2P1 PPM1L LPCAT1 GSTA3
COL6A4P2 STIP1P3 TACC1P1 GPR27 SCIN PRRC2B SLC4A11 EEF1A2 ZFP2 GLS2 PCTP CICP26 SEPHS1P1 C1GALT1P1 IL19 IL9R ZG16B EIF4BP2 MTCO1P42 VMP1 RGPD2 MBOAT2 KSR2 DHRS12 CST2
RAB6C F7 SMOC2 TMPRSS11E MAT1A SHC1P2 NF1P8 MYRFL S1PR3 EEIG1 APBA1 RBM38 RNASE10 LRP3 PDCL3P3 OR1L8 INTS15 NECTIN4 ARX SLC25A29 NACAP2 SPINT2 CELF6 HMGB1P41 RPL12P35
RAB17 ADGRG1 ST13P18 HOXB13 ANKRD30BP1 MAB21L4 RAB11FIP4 PNPLA7 OTUB1 POLI TACSTD2 TTC6 NUTM2B GOLT1A GRIK5 SLC37A1 PSG3 RNF39 GALNT3 OR2A1 PCDHA2 CLEC3A FBXW2 PSMC1P2 RNMT
SETP22 PIP TINCR FRAT1 AMY2A CAMKK1 SCART1 CACNG4 TMED10P2 RPL23AP14 OR2A7 BEND5 JADE3 OR5BA1P NEDD4L BDKRB1 PIK3R3 OLFM1 PAQR6 RHPN1 RARA TTC9 FMOD RORC RIIAD1
PGM5 HACL2 BICDL2 KLK5 VHLL IL3RA PLXNA4 AP4S1 GGN SUSD6 CRACR2A TMEM150C GPRIN1 ZNF837 NINJ1 PSG7 UROC1 FOXA1 ENTHD1 LUC7L3 ZXDA PLPP2 KRT18P45 OR7E91P HERPUD1
NPDC1 KCNK13 LGALS8 ALG1L6P PLEKHA6 SLC25A6P4 ZMAT4 FOXP4 CHAD CHMP1B CST1 RPH3AL MTND5P8 POTEB HR PTCHD1 ENO1P1 FOXN1 PSPHP1 GOLGA2P8 OR7E14P SUCLA2P1 MMP21 ETNK2 ZNHIT2
KRT15 EEF1A1P1 FOXO6 UNC93B6 TMEM132A ERBB3 LLGL2 CALCOCO2 MTCO1P40 POTEF YJU2B THAP12P3 ALOX15B TMPRSS9 GFRA1 ZNF496 CCR2 PIP4K2B CYP4F30P MTMR9LP CRCP CLCNKA NLRP2B ATF4P1 CCDC110
DIO3 TBC1D3L CLEC3B ANO2 AHCTF1 TCERG1L KRT8P31 BNIP3P11 CEACAM19 ENPP5 CCDC154 PCGF2 SLC9A2 SPCS2P3 DOCK6 FEM1AP2 OR7M1P KCNJ11 KRT80 ZNF704 PRR15 BICDL1 CERS4 RBM20 IFITM10
QTRT1 KLF2P4 SERINC3 FAM110B BPIFB1 SLITRK6 GGCT KRT18P38 PPP2R2C ALG1L9P B3GALNT1 SGSM1 RPS24P13 ABHD17AP1 SETP20 HOXC4 DUSP8P2 XKRX TMEM54 KRT18P14 CADM2 METTL8P1 HMGB1P1 STX3 MB
EFCAB8 RNF43 PPIAP14 CALML5 HNRNPA1P23 PGAM2 FAAH2 IGSF22 KRT4 PPIAP28 ANKRD22 TC2N AZGP1P1 NXPE2 POTEKP KRT18P10 RPL23AP60 GAPDHP71 WWC3 BSNDP3 TUBAL3 FLT3 AGA HNRNPCP7 MED15P4
VIPR2 WNT4 KCND2 KLF2 HEATR4 DTX4 TRPA1 ESPN TRGV9 MKI67P1 PHEX CICP7 MYRIP MTND6P22 VPS37B CYP4F12 IL27 GSC MS4A18 MPPE1 PWWP3B PIGU HTATSF1P2 HIP1R NCBP2L
SNF8 PSMD3 THAP12 OLIG1 IGSF9B SRMS WIZ SH3GL1P2 TMPRSS2 CTAGE4 CARNS1 MCCC2 ITCH CYP2C8 PCDHB4 CRYM ZNF83 VIPR1 CCDC177 GBP2 ST6GALNAC2 TBC1D29P BEX5 THEM5 SPTSSA
OR10H1 PSG6 ZNF726 STARD10 CFAP144P1 SYT16 MIA-RAB4B SLC35A1 HEATR5A PPIAP32 MTND4P10 KRT18P9 RPL7P58 SOWAHB DTX3 TRPM2 SDC1 IGSF9 ZMYND8 CIAO2AP2 GPR179 EPHA8 ZNF251 RPL7P48 ITGB6
HNRNPA3P8 TTC39A ASCL4 KRT18P20 IMPG1 USP6 TRPV1 LDHBP1 PRELID1P1 ATP6V1B1 PAX9 BCRP3 CCDC159 SBK1 CTRB2 PHB1P1 HNRNPA1P27 EEF1DP1 PKP1 RTEL1-TNFRSF6B UEVLD RPL7P17 NOS1AP PPIAP13 SLC6A11
RPL7P44 SYT7 ZNF707 CX3CL1 EDARADD IRX2 CMTR2 NHERF1 MTMR12 MUC1 ARHGDIG ZNF467 TRAF5 NRCAM HMGCS2 CTAGE11P SLC16A8 UNC13B GRIK3 SYNRG RAB3D ZNF890P ZMIZ1 MTND5P19 CICP14
PSG4 CALR4P ACTG1P11 EEF1A1P34 MTND5P10 MTATP6P2 FGD3 TP53I11 RPL5P8 ATP9A SLC25A36 HNRNPKP4 PGR ST14 SEC16A TAS2R4 ARMCX4 GRAMD4 BBOX1 CLSTN2 MTRNR2L4 WNT9A EGF CXCL14 AGR2
NPIPB8 FSIP1 RPL7P51 VDAC1P1 OSGIN1 MTND6P3 TPTE2P6 TNRC18P3 SDHC HEPACAM2 COX11 CCDC170 CALML6 ATP13A4 MAPRE2 OR4D1 CYP4F29P ABCC11 PKMP5 PPT2-EGFL8 SLC25A4 GRAMD4P8 GPD1L ADCY6 C5AR2
CPLX1 TFB2M SLC16A2 TLE2 PIP5K1B CYCSP39 GDF5 ATG2A FRS2 RAD17P1 CEACAM16 HSPB8 RAB19 FASN FHDC1 SYTL5 HSFX1 ABHD16B CICP24 CIB3 ARHGAP42P2 CREB3L4 HSP90AA6P ZBTB8OSP2 INSM1
GPR39 RAB25 EPS8L1 AHRR KRT8P2 PDGFD REEP1 FMN1 CATSPERB TMEM238 CSAD IVD KRT8P35 CLDN34 ZNF385A RHPN2 TMEM161BP1 TMPRSS3 SDK2 DRICH1 PRIMA1 MAPK10 ARHGAP1 IGSF3 CWC25
TEP1 RAB14 NAT2 MTCYBP18 PLEKHG6 HNRNPA1P71 ANO8 CYP4Z2P URGCP-MRPS24 PRPS1P2 PRSS8 COL20A1 DNAH10OS WNT7B SYT8 SMIM14 MLPH IKZF3 RPL7P10 GOLGA6D SYVN1 STMND1 CSNK1D LASP1 ZDHHC11B
VSTM2L CCDC149 VAX1 SEPHS1P6 DBH RPL7P13 SYNE4 CXCL12 LMX1B NR2F6 THAP12P1 WEE2 CBFA2T3 MYL6P1 SPDYE18 ZNF844 RERG ZNRF2 SLC9A3 THSD4 MIMS2 OGA MTCYBP16 GCNT1 NOTCH3
P2RX2 ZNF415 YPEL3 MBOAT1 HNRNPCL1 FTH1P4 NRXN3 MTCO1P24 PILRA CAPN8 RAD9A ELF3 TBC1D3F MAP1LC3A CACNA2D2 RPS6KB1 MAL2 B4GALNT3 MYZAP AZGP1 RPS3P6 ASMT SRCIN1 ACTBP9 TRAM1L1
HDAC11 OR2A42 CALML3 SPDYE12 ZNF135 PTMAP3 KCND3 MYO5C MEF2B OR1K1 NTN1 KRT19P1 PLIN1 PCDHA1 BPIFA4P ACTG1P4 KIFC2 DYNLL2 RPL23AP59 STK24P1 TRIM3 CACNA1H GTF2IRD2B HERC2P2 TPPP
PLCB4 SHANK2 GGNBP2 RPL23AP77 KRT18P26 FAM91A3P PTGR3 GUCY1A1 IMPDH1P11 LIMK2 CICP4 NUPR1 DDX27 FRG2KP KRT8P41 CTAGE3P HGD NOD2 OLFM2 OR9A3P RBBP4P1 MCF2L DDX52 JSRP1 CLCA2
RPL19 KRT18P63 NBPF13P LHFPL7 PPFIBP2 CYFIP1 TNK1 EEF1A1P36 TTPA RPL19P21 NEXMIF ESRP2 CFAP44 GGTA1P FAM167B MYOZ1 ANKRD30A TRIM36 HMGN1P10 REG4 PRELID1P4 SNRPGP2 EBAG9P1 ARHGEF35 ZNF664
HNRNPA1P69 TRIM60P18 LMO3 DHX40 FCN2 PTPA CLTC HS6ST2 TRAPPC6A SNX19P2 IDUA SNED1 GRK6P1 UBBP2 EPOR ARL6IP1P1 DUSP14 ACSF2 MXRA5 TMEM178A HNRNPCP3 CHRM1 MEGF6 CD24P4 CEP250
ABCC8 SYNPO2L MRPL42P2 NT5C3AP1 REEP5 CD24 GCSAM PGBD5 CYP2S1 RPL12P9 PRLR GPR146 USP14 SYT17 THNSL2 SHLD2P1 LDHC CCDC120 STXBP4 RET RFLNA TKTL2 CALM1 TUBG1P NKX2-3
SLC9C1 ZNF732 SHC2 GPNMB CAPN13 PPIAL4A CCR3 RTN3 CIB4 ID2 OR7E87P CUL4A EPCAM PSG9 CKMT1A FTH1P23 CIRBP ACTL10 RASL11B RASL11A SDSL HCAR1 ABITRAMP1 CTAGE8 ADAM1B
TMEM79 RPS4XP22 KCNK15 ZER1 PITPNM3 PCDHGA9 ABCA12 ATF4P2 KRT18P15 VSTM5 RPS2P48 PBX1 PDZD2 NPEPL1 SCGB3A1 CSF2RB ZFP36L1 ABCG1 CCNG2 IGFBP4 GRB7 SLC16A14 CA5B RPL19P11 GSE1
CYP2A7 FXYD3 ARFGEF3 LAD1 POLR3GP1 ZNF709 EPHA10 KMT5B HOXC5 SYF2P2 RNF180 BARX2 ZDHHC8BP HS3ST6 ELOCP21 CYCSP34 SPTSSB GNA13 PGAM1P7 FAM220CP ZDHHC11 KCNS3 PRR5-ARHGAP8 IGFBP5 GRHL2
NT5CP2 PDX1 YTHDF1 KRT8P7 AKAP3 SLC16A5 FMO4 EIF4A2P3 CHST1 GABRD MYH14 ZNF418 PRSS22 QRFP PCDHA5 PSAT1P1 CBY3 WNT6 KRT8P21 ADIRF RPL7P11 TMED10P1 LIN7A BCAM ZNF362
TBC1D3K FAXC RPL7P3 KRT32 HAS1 TAS2R14 MARK2 AKTIP CYP2G1P PRODH CDK12 KPNA7 OVCH2 TTC3P1 BMP7 ZNF763 ZNF703 STOML3 ABLIM2 SLC6A3 POF1B MTCO1P15 ZACN MAFB TBC1D3P2
SLC2A11 NXPH3 CLRN1 LYPD6B KRT18P68 ENTREP1 ESR1 PPDPF RGS6 OSGEP CITED4 GTF2IRD2P1 SMC1B NDST4 ZFP36L2 TPD52 MNX1 EIF4A2P4 RPL7P8 CEACAM3 BSPRY EFS RGL3 TMEM86A NPIPB15
FKBP4P2 TPTE2P2 SPNS2 HSF5 ST8SIA6 ATOH8 MRPS36P1 MS4A14 APPBP2 SLC1A4 GRPR TPSD1 PAAF1 ADAP1 TRMT112P6 KRT7 MMP8 KIF12 ACOT6 IL9RP3 TUBBP5 CRB3 OR7E104P EFNA4 KRTAP5-8
FGD5 SIDT1 GPR107 FCSK KRT8P18 RPSAP72 TOM1L1 KRT8P30 RADIL SEMA4A POMT1 ENPP7P2 RPRD2 BLNK FTH1P12 PRRG4 HILPDA SLC28A1 CENPCP1 ZNF725P MLLT6 PLEKHG7 TMCC3 RPL12P30 KRT18P32
EPHA1 PKIG VGLL1 PACSIN1 SPECC1L-ADORA2A AP1G2 HOXC13 IVL ACSL1 TMEM178B UCP3 TMEM229B PSG8 SHISA6 DENND2D GAPDHP66 GREB1 DHX58 PHF21B ZNF816-ZNF321P CYP2J2 TCAP KCNC1 KRT18P19 CISH
FTH1P5 MED15P9 SHROOM2 GOT2P3 POU2AF3 TRPS1 CYP2W1 SEMA3B UBE2Z RASGRP1 ZNF627 LOXL4 AP1M2 CDV3 PHB1P8 PRSS29P ZFTRAF1 ADAMTS19 SYCP2 ATP2C2 KLHL24 ACP3 TRGC1 S100P HNRNPA1P59
BPIFB2 FLCN MEMO1P1 ODF4 KRT8P22 VWA5B2 MCHR1 BRD9P2 TRIM63 EFHD1 C1QTNF3 ARRB1 ZNF823 VTCN1 RNFT1 HOXC12 IL2RB GRID2IP GUCY2EP CFL1P6 COBL TUBD1 CASQ2 PPP1R1B FREM2
MBD4 PHB1P20 KIAA1210 MXRA5Y ORMDL3 SUDS3P1 CCT6B LINC00266-2P GASK1A NCOA6 CANT1 RPS7P12 ITLN2 PYGB CLDN7 MPPED2 MT-CO2 PPP1R14BP2 ZKSCAN1 DDX50P2 INPP4B RSPH10B CRIP2 ACSS2 RSAD1
HSF4 UCP2 CAPNS1P1 IL17RE SNRPGP15 EEF1DP4 CASZ1 HOXD4 LYRM9 TMEM210 P4HTM TRIM62 IL9 CACNA1D CCL3L3 MRI1 FAM86C2P TMA16P1 JPH1 CTNND2 ACKR3 PPP1R9B PTPRN2 HEATR6 TRH
TFAP2C SYT12 TM7SF2 ZNF80 BCO1 CYP2T3P CBLN2 ZNF860 WFIKKN2 LRRC37A7P ZNF727 BBS1 IQANK1 KIAA1217 PLEKHG4B ACR TUBB2BP1 CYP4A11 FKBP4P1 RALGPS1 POTEH CYP2F1 IL17B CEACAM6 TUBB8P7
ADPRHL1 MACROD1 PSMC1P1 SLC2A10 SUPT16HP1 CALCR KLF4 PHB1P16 CCER2 RALGDS KRT18P65 KRT8 SCGN BDH1 IGSF21 PPIAP25 RPL23AP96 TENT5B RHOV RAB11FIP1P1
